Disease: multiple mitochondrial dysfunctions syndrome 10
Species: Caenorhabditis elegans
Database: Alliance of Genome Resources disease annotations
Description: A multiple mitochondrial dysfunctions syndrome characterized by proximal and axial muscle weakness, fluctuating creatine kinase elevation, respiratory insufficiency and central nervous symptoms, including learning difficulties and neurobehavioral comorbidities, that has material basis in compound heterozygous mutation in the CIAO1 gene on chromosome 2q11.
Identifier: DOID:0070737
Synonyms: MMDS10
Parent terms: is a autosomal recessive disease; is a multiple mitochondrial dysfunctions syndrome
Evidence codes: IEA electronic annotation

Associated genes (1):
- ciao-1 (putative cytosolic iron-sulfur protein assembly protein CIAO1 homolog): implicated via orthology, IEA based on CIAO1 (Hsa)
